MYT1 (Homo sapiens): relations recorded in MSigDB transcription factor motif sets

MYT1 has its expression controlled by ALX1; ATF3; ATP12A; CUX1; FOXF2; GATA1; HAND1; LEF1; LHX3; MAZ; MEIS1; MYOD1; NFE2L1; NHLH1; PAX4; PBX1; POU2F1; POU3F2; POU6F1; PRRX2; REPIN1; SMAD3; SOX9; STAT3; STAT5A.
MYT1 has its expression controlled by TRAF4; VDR; VSX1.